trimer
Homo sapiens, Harmonizome dataset GeneRIF Biological Term Annotations

Set type: biological term
Association: gene-biological term associations from literature-supported statements describing functions of genes
Measurement: association by literature curation

Genes (23):
- ACOT12 (acyl-CoA thioesterase 12)
- APP (amyloid beta precursor protein)
- SLC1A3 (solute carrier family 1 member 3)
- MIF (macrophage migration inhibitory factor)
- YTHDC2 (YTH N6-methyladenosine RNA binding protein C2)
- PLA2G1B (phospholipase A2 group IB)
- PCOLCE (procollagen C-endopeptidase enhancer)
- PPIB (peptidylprolyl isomerase B)
- TNFSF11 (TNF superfamily member 11)
- TNFSF9 (TNF superfamily member 9)
- PTP4A1 (protein tyrosine phosphatase 4A1)
- FCN1 (ficolin 1)
- HP (haptoglobin)
- AUH (AU RNA binding methylglutaconyl-CoA hydratase)
- PCNA (proliferating cell nuclear antigen)
- HLA-E (major histocompatibility complex, class I, E)
- TOP2A (DNA topoisomerase II alpha)
- CD4 (CD4 molecule)
- SLC22A6 (solute carrier family 22 member 6)
- CTBS (chitobiase)
- PTGES (prostaglandin E synthase)
- POLD3 (DNA polymerase delta 3, accessory subunit)
- FSHR (follicle stimulating hormone receptor)
